Organism: Homo sapiens
Source: Probes & Drugs

Targets (25):
- CSNK1A1 (casein kinase 1 alpha 1): inhibitor; biochemical pActivity 7.82
- MAPKAPK2 (MAPK activated protein kinase 2): inhibitor; biochemical pActivity 7.59
- RIPK3 (receptor interacting serine/threonine kinase 3): inhibitor; biochemical pActivity 5.67
- DDR2 (discoidin domain receptor tyrosine kinase 2): inhibitor; biochemical pActivity 6.85
- TGFBR1 (transforming growth factor beta receptor 1): inhibitor; biochemical pActivity 6.68
- MAPK10 (mitogen-activated protein kinase 10): inhibitor; biochemical pActivity 6.96
- MAPK9 (mitogen-activated protein kinase 9): inhibitor; biochemical pActivity 7.07
- GAK (cyclin G associated kinase): inhibitor; biochemical pActivity 5.97
- CSNK1E (casein kinase 1 epsilon): inhibitor; biochemical pActivity 8.49
- TNIK (TRAF2 and NCK interacting kinase): inhibitor; biochemical pActivity 5.9
- PKN3 (protein kinase N3): inhibitor; biochemical pActivity 6.1
- MAPK8 (mitogen-activated protein kinase 8): inhibitor; biochemical pActivity 6.01
- MAPK11 (mitogen-activated protein kinase 11): inhibitor; biochemical pActivity 5.94
- ACVR1B (activin A receptor type 1B): inhibitor; biochemical pActivity 7.13
- NLK (nemo like kinase): inhibitor; biochemical pActivity 6.89
- JAK1 (Janus kinase 1): inhibitor; biochemical pActivity 5.95
- MYLK3 (myosin light chain kinase 3): inhibitor; biochemical pActivity 6.19
- MAPK14 (mitogen-activated protein kinase 14): inhibitor; biochemical pActivity 7.67
- DDR1 (discoidin domain receptor tyrosine kinase 1): inhibitor; biochemical pActivity 6.93
- ACVR1 (activin A receptor type 1): inhibitor; biochemical pActivity 5.87
- RIPK2 (receptor interacting serine/threonine kinase 2): inhibitor; biochemical pActivity 7.47
- PRKD3 (protein kinase D3): inhibitor; biochemical pActivity 6.04
- CIT (citron rho-interacting serine/threonine kinase): inhibitor; biochemical pActivity 6.85
- CSNK1D (casein kinase 1 delta): inhibitor; biochemical pActivity 8.76
- PRKD2 (protein kinase D2): inhibitor; biochemical pActivity 6.1

Compound: SB-223133
